Phenotype: abolished protein localization to chromatin during premeiotic DNA replication
Species: Schizosaccharomyces pombe
Database: PomBase single-locus phenotype annotations
Description: A cell phenotype in which the localization of a protein to chromatin is abolished during the round of DNA replication that precedes meiosis I.
Identifier: FYPO:0001680
Synonyms: abolished protein localisation to chromatin during premeiotic DNA replication; protein localization to chromatin during premeiotic DNA replication abolished
Parent terms: is a abolished protein localization to chromatin

Genes whose perturbation gives this phenotype (1):
- mcm4 (MCM DNA helicase complex subunit Mcm4): mcm4-tstd (fusion_or_chimera, Not assayed or wild type, microscopy) PMID:11854402
